# aggrephagy

Organism: Homo sapiens
Source: Gene Ontology annotations
Aspect: biological process
Evidence codes: IBA biological aspect of ancestor; IDA direct assay; IEA electronic annotation; IMP mutant phenotype; IPI physical interaction

The selective degradation of protein aggregates by macroautophagy.

Genes annotated directly (6):
- ATG5 (autophagy related 5): involved in, IMP PMID:22982048; IBA; IEA
- MAP1LC3C (microtubule associated protein 1 light chain 3 gamma): involved in, IMP PMID:28404643
- SQSTM1 (sequestosome 1): involved in, IDA PMID:17580304; IDA PMID:22017874; IPI with WDR81 PMID:28404643; IDA PMID:29343546; 6 more
- UBQLN1 (ubiquilin 1): involved in, IDA PMID:21143716
- WDFY3 (WD repeat and FYVE domain containing 3): involved in, IMP PMID:20168092; IMP PMID:20417604; IBA
- WDR81 (WD repeat domain 81): involved in, IMP PMID:28404643; IBA

Genes annotated directly: involved in, IBA (4):
ATG4A ATG4C ATG4B ATG4D

Identifier: GO:0035973
Parent terms: is a macroautophagy
